Organism: Rattus norvegicus
Source: Alliance of Genome Resources disease annotations
Evidence codes: IEA electronic annotation

Associated genes (1):
- Shoc2 (SHOC2 leucine-rich repeat scaffold protein): implicated via orthology, IEA based on SHOC2 (Hsa)

Disease: Noonan syndrome-like disorder with loose anagen hair 1
A Noonan-like syndrome with loose anagen hair that has material basis in heterozygous mutation in the SHOC2 gene on chromosome 10q25.
Identifier: DOID:0080692
Synonyms: Mazzanti syndrome; NSLH; NSLH1; SHOC2-RELATED CONDITION; Tosti syndrome
Parent terms: is a Noonan syndrome-like disorder with loose anagen hair
